# chr19 9392618 9416433

Organism: Gallus gallus
Source: miEAA, miRBase Cluster precursor

microRNAs (2):
gga-mir-1592, gga-mir-1689
